Dapap
Caenorhabditis elegans, Alliance of Genome Resources curated wild-type expression

Embryonic cell of pedigree Dapap.

Identifier: WBbt:0006535
Parent terms: is a body wall muscle cell from D lineage; is a embryonic cell; is a DLL muscle

Genes expressed here (4):
- pha-1 (F-box domain-containing protein;FTH domain-containing protein): (Nematoda Life Stage, in situ reporter) PMID:7607088
- pes-1 (Forkhead box protein pes-1): (Nematoda Life Stage, in situ reporter) PMID:8162851
- hlh-1 (Myoblast determination protein 1 homolog): (Nematoda Life Stage, RNA in situ) PMID:7607073
- fkh-2 (Forkhead box protein fkh-2): (Nematoda Life Stage, in situ reporter) PMID:11044397
